Set: Prostate-fibroblast
Species: Homo sapiens
Database: Enrichr library Tabula Sapiens
Set type: marker genes of a cell type
Resource: https://tabula-sapiens-portal.ds.czbiohub.org/

Genes (100):
- B2M (beta-2-microglobulin)
- RPL30 (ribosomal protein L30)
- RPL7A (ribosomal protein L7a)
- MT-CO2 (mitochondrially encoded cytochrome c oxidase II)
- RPS23 (ribosomal protein S23)
- FBLN1 (fibulin 1)
- RPL9 (ribosomal protein L9)
- RPL18 (ribosomal protein L18)
- PTN (pleiotrophin)
- APOD (apolipoprotein D)
- VIM (vimentin)
- PTGDS (prostaglandin D2 synthase)
- RPLP2 (ribosomal protein lateral stalk subunit P2)
- FAU (FAU ubiquitin like and ribosomal protein S30 fusion)
- RPL37 (ribosomal protein L37)
- MT-ND1 (mitochondrially encoded NADH dehydrogenase 1)
- RPS14 (ribosomal protein S14)
- IGFBP6 (insulin like growth factor binding protein 6)
- S100A6 (S100 calcium binding protein A6)
- CEBPD (CCAAT enhancer binding protein delta)
- RPL35A (ribosomal protein L35a)
- RPS24 (ribosomal protein S24)
- MGP (matrix Gla protein)
- RPL32 (ribosomal protein L32)
- RPL12 (ribosomal protein L12)
- TMSB4X (thymosin beta 4 X-linked)
- RPL15 (ribosomal protein L15)
- RPL34 (ribosomal protein L34)
- DCN (decorin)
- MT-ND5 (mitochondrially encoded NADH dehydrogenase 5)
- SPARCL1 (SPARC like 1)
- RPL26 (ribosomal protein L26)
- RPL8 (ribosomal protein L8)
- RPL19 (ribosomal protein L19)
- HSP90AB1 (heat shock protein 90 alpha family class B member 1)
- FTL (ferritin light chain)
- RPL13A (ribosomal protein L13a)
- EIF1 (eukaryotic translation initiation factor 1)
- RPS28 (ribosomal protein S28)
- PTMA (prothymosin alpha)
- RPS2 (ribosomal protein S2)
- RPS18 (ribosomal protein S18)
- JUND (JunD proto-oncogene, AP-1 transcription factor subunit)
- RPL10A (ribosomal protein L10a)
- MT-ATP6 (mitochondrially encoded ATP synthase 6)
- RPS9 (ribosomal protein S9)
- IGFBP5 (insulin like growth factor binding protein 5)
- RPS16 (ribosomal protein S16)
- TXNIP (thioredoxin interacting protein)
- FTH1 (ferritin heavy chain 1)
- RPL18A (ribosomal protein L18a)
- RPS11 (ribosomal protein S11)
- RPS15 (ribosomal protein S15)
- RPL11 (ribosomal protein L11)
- MT-ND2 (mitochondrially encoded NADH dehydrogenase 2)
- RPS3 (ribosomal protein S3)
- RPS15A (ribosomal protein S15a)
- RPS21 (ribosomal protein S21)
- ZFP36 (ZFP36 zinc finger CCCH-type)
- RPL6 (ribosomal protein L6)
- EEF1A1 (eukaryotic translation elongation factor 1 alpha 1)
- RPS27 (ribosomal protein S27)
- RPL36 (ribosomal protein L36)
- IGFBP2 (insulin like growth factor binding protein 2)
- RPL21 (ribosomal protein L21)
- MT-CYB (mitochondrially encoded cytochrome b)
- RPL5 (ribosomal protein L5)
- RPL29 (ribosomal protein L29)
- RPS6 (ribosomal protein S6)
- RACK1 (receptor for activated C kinase 1)
- MT-CO3 (mitochondrially encoded cytochrome c oxidase III)
- RPS19 (ribosomal protein S19)
- EGR1 (early growth response 1)
- FOSB (FosB proto-oncogene, AP-1 transcription factor subunit)
- RPS13 (ribosomal protein S13)
- RPS8 (ribosomal protein S8)
- RPL28 (ribosomal protein L28)
- RPL39 (ribosomal protein L39)
- H3-3B (H3.3 histone B)
- RPS3A (ribosomal protein S3A)
- CST3 (cystatin C)
- JUN (Jun proto-oncogene, AP-1 transcription factor subunit)
- RPLP1 (ribosomal protein lateral stalk subunit P1)
- RPL14 (ribosomal protein L14)
- ITM2B (integral membrane protein 2B)
- RPL37A (ribosomal protein L37a)
- FOS (Fos proto-oncogene, AP-1 transcription factor subunit)
- HSP90AA1 (heat shock protein 90 alpha family class A member 1)
- RPS4X (ribosomal protein S4 X-linked)
- NACA (nascent polypeptide associated complex subunit alpha)
- IGFBP7 (insulin like growth factor binding protein 7)
- RPL41 (ribosomal protein L41)
- TPT1 (tumor protein, translationally-controlled 1)
- MT-ND4 (mitochondrially encoded NADH dehydrogenase 4)
- CD81 (CD81 molecule)
- MT-ND3 (mitochondrially encoded NADH dehydrogenase 3)
- MT-CO1 (mitochondrially encoded cytochrome c oxidase I)
- RPL3 (ribosomal protein L3)
- RPS27A (ribosomal protein S27a)
- LGALS1 (galectin 1)
